Organism: Sus scrofa
Source: Gene Ontology annotations
Aspect: biological process
Evidence codes: IEA electronic annotation; ISS sequence or structural similarity

Genes annotated directly (1):
- RHOA (ras homolog family member A): involved in, ISS; IEA

Genes annotated directly: involved in, IEA (4):
- ABCA1 (ATP binding cassette subfamily A member 1)
- ABCA7 (ATP binding cassette subfamily A member 7)
- ITGAV (integrin subunit alpha V)
- ITGB3 (integrin subunit beta 3)

GO term: apolipoprotein A-I-mediated signaling pathway
The series of molecular signals initiated by apolipoprotein A-I binding to its receptor on the surface of a target cell, and ending with the regulation of a downstream cellular process, e.g. transcription.
Identifier: GO:0038027
Synonyms: apolipoprotein A-I-mediated signalling pathway
Parent terms: is a cell surface receptor signaling pathway
